NB14
Homo sapiens, Harmonizome dataset Sanger Dependency Map Cancer Cell Line Proteomics

cell line derived from Neuroblastoma Metastasis (Cell Model Passports, SIDM00256)

Link: https://cellmodelpassports.sanger.ac.uk/passports/SIDM00256
Set type: cell line
Association: gene-cell line associations by differential expression of genes across cell lines
Measurement: protein expression by mass spectrometry

Higher abundance (98):
SRP68 MORF4L1 LUC7L CEP44 KDM1A PUM3 GTF3C3 KCP CTR9 QDPR GTF3C1 MIOS PITPNB UBE2T FTO DDX39A KPNA7 HDAC2 EIF3M FDPS CHAF1A CPSF3 RUVBL2 LOC101929355 NR1I3
SMU1 USP10 HPDL ELMOD2 MAN2A1 MAPRE3 CPNE8 SCFD2 RFK ATXN10 RPL4 VWA5A CBX8 EIF2B4 ZC3HAV1L PCBP3 P3H2 MDN1 RRM1 KIF18A ALYREF DDX1 PRMT1 TUBGCP2 GPRIN1
RHOB GNAO1 SEC13 UBE2S TGS1 EXOSC9 ATL2 STMN2 CTNNBL1 NBAS PTBP1 CDK1 LYN SSRP1 HSPBP1 ZNF512 GNL3 CHAF1B TMT1A INTS2 PHYHIPL PPIL1 PABPC4 SUPT16H RPRD1A
ERVK-5 XRCC5 DDX5 PRMT6 NAA15 LUC7L3 PCYOX1L YME1L1 DDX3X XPO5 MAP2 FAR1 RFC3 LDAH DDB1 MBTD1 IGF2BP1 POGZ PRPF38A CTBP2 EXOSC6 TUBB3 PPP2R5E

Lower abundance (96):
ISCU, IMPA2, ALAD, ANKH, PGS1, SYVN1, PTS, SRPK2, IFT22, KIAA1191, BCL9, FNIP2, DNASE2, PDE10A, CEP57, DLD, COMMD6, CD59, ECHDC1, LHPP, ARPC1B, MDH2, MEPCE, RABGAP1L, MAP2K4,
FSAF1, FN3K, ATP13A3, SLC25A35, DSC2, TPPP, IGSF1, STXBP3, PDZD8, NADK2, PCLO, TBC1D23, ABHD11, OTUD4, PNPO, NCKAP1, VPS28, PPP1R12C, CASP2, SP3, ANKLE1, PHKA2, STX7, PGAM5, RBM7,
SYPL1, EPHA2, BMP2K, SLC12A7, ZMIZ1, RAB32, LOC105375686, ATPAF2, COG8, VASP, GOLGA3, ZKSCAN1, EML3, CCDC175, IKBKG, MTRF1L, ACSL4, SERPINB8, MAP7, ABI1, SUCLG2, LAMB2, PTPRA, ATP4A, CD58,
NUCB2, RAB27A, SH3KBP1, MBD2, RNA5SP422, UTRN, KRT33B, STX4, TRIM25, TAPBP, STAT2, SEMA3C, VTI1A, VIP, TAF15, TMEM123, LIPA, TGM1, ADGRE5, BET1, SNAP23
